PIM3 (Homo sapiens): relations recorded in curated interaction databases

PIM3 interacts with ABCD3 (IntAct/BioGRID) [PMID 32707033]; ACLY (IntAct/BioGRID) [PMID 32707033]; ACTN4 (IntAct/BioGRID) [PMID 32707033]; ADD1 (IntAct/BioGRID) [PMID 32707033]; ARPC1B (IntAct/BioGRID) [PMID 32707033]; ARPC3 (IntAct/BioGRID) [PMID 32707033]; BAD (HPRD) [PMID 16403219]; BASP1 (IntAct/BioGRID) [PMID 32707033]; CALML3 (IntAct/BioGRID) [PMID 32707033]; CAMK2D (IntAct/BioGRID) [PMID 32707033]; CAPZA1 (IntAct/BioGRID) [PMID 32707033]; CAPZB (IntAct/BioGRID) [PMID 32707033]; CD59 (IntAct/BioGRID) [PMID 32707033]; COIL (IntAct/BioGRID) [PMID 32707033]; CORO1C (IntAct/BioGRID) [PMID 32707033]; DBN1 (IntAct/BioGRID) [PMID 32707033]; DKC1 (IntAct/BioGRID) [PMID 32707033]; DSG2 (IntAct/BioGRID) [PMID 32707033]; EPB41L2 (IntAct/BioGRID) [PMID 32707033]; FLOT1 (IntAct/BioGRID) [PMID 32707033]; FRK (IntAct/BioGRID) [PMID 32707033]; FYN (IntAct/BioGRID) [PMID 32707033]; GNAI2 (IntAct/BioGRID) [PMID 32707033]; GNAI3 (IntAct/BioGRID) [PMID 32707033]; GNAS (IntAct/BioGRID) [PMID 32707033].
PIM3 interacts with GNB1 (IntAct/BioGRID) [PMID 32707033]; GNB2 (IntAct/BioGRID) [PMID 32707033]; GNG12 (IntAct/BioGRID) [PMID 32707033]; H2AC20 (IntAct/BioGRID) [PMID 32707033]; H2AZ1 (IntAct/BioGRID) [PMID 32707033]; HNRNPCL1 (IntAct/BioGRID) [PMID 32707033]; HSP90AA1 (BioGRID) [PMID 22939624]; HSP90AB1 (IntAct) [PMID 22939624]; HSPB1 (IntAct/BioGRID) [PMID 32707033]; IGF2BP2 (IntAct/BioGRID) [PMID 32707033]; LGALS7 (IntAct) [PMID 32707033]; LGALS7B (IntAct) [PMID 32707033]; LIMA1 (IntAct/BioGRID) [PMID 32707033]; LMNA (IntAct/BioGRID) [PMID 32707033]; LRRC59 (IntAct/BioGRID) [PMID 32707033]; LYN (IntAct/BioGRID) [PMID 32707033]; MDM2 (IntAct) [PMID 19166854]; MKI67 (IntAct/BioGRID) [PMID 32707033]; MYO1B (IntAct/BioGRID) [PMID 32707033]; MYO1C (IntAct/BioGRID) [PMID 32707033]; MYO1D (IntAct/BioGRID) [PMID 32707033]; RBM14 (IntAct/BioGRID) [PMID 32707033]; RIGI (BioGRID) [PMID 32513696]; RPF2 (IntAct/BioGRID) [PMID 32707033]; SFN (IntAct/BioGRID) [PMID 32707033].
PIM3 interacts with SPTAN1 (IntAct/BioGRID) [PMID 32707033]; SPTBN1 (IntAct/BioGRID) [PMID 32707033]; SRC (IntAct/BioGRID) [PMID 32707033]; TMOD3 (IntAct/BioGRID) [PMID 32707033]; TOP3B (BioGRID) [PMID 35748872]; TP53 (IntAct/BioGRID) [PMID 32707033]; TPM1 (IntAct/BioGRID) [PMID 32707033]; TPM2 (IntAct/BioGRID) [PMID 32707033]; TPM3 (IntAct/BioGRID) [PMID 32707033]; TPM4 (IntAct/BioGRID) [PMID 32707033]; TPT1 (BioGRID) [PMID 24165482]; WDR1 (IntAct/BioGRID) [PMID 32707033]; YES1 (IntAct/BioGRID) [PMID 32707033].